Disease: neurodevelopmental disorder with ataxia and brain abnormalities
Species: Rattus norvegicus
Database: Alliance of Genome Resources disease annotations
Description: A mitochondrial metabolism disease characterized by developmental delay, microcephaly, facial dysmorphism, epilepsy, spasticity, cerebellar ataxia and nystagmus, sensorineural hearing loss, optic atrophy, and bulbar dysfunction with neonatal/infantile onset that has material basis in homozygous mutation in the PTPMT1 gene on chromosome 11p11.
Identifier: DOID:0070808
Synonyms: NEDAXBA
Parent terms: is a autosomal recessive disease; is a microcephaly; is a epilepsy; is a mitochondrial metabolism disease; is a Facies; is a Neurodevelopmental Disorders; is a Ataxia
Evidence codes: IEA electronic annotation

Associated genes (1):
- Ptpmt1 (protein tyrosine phosphatase, mitochondrial 1): implicated via orthology, IEA based on PTPMT1 (Hsa)
